Organism: Xenopus tropicalis
Source: Gene Ontology annotations
Aspect: biological process
Evidence codes: IEA electronic annotation

Genes annotated directly (2):
- ncmap (non-compact myelin associated protein): acts upstream of or within, IEA
- tenm4 (teneurin transmembrane protein 4): acts upstream of or within, IEA

Further genes annotated to more specific terms (3):
cst7 rnf10 tnfrsf21

GO term: regulation of myelination
Any process that modulates the frequency, rate or extent of the formation of a myelin sheath around nerve axons.
Identifier: GO:0031641
Parent terms: is a regulation of cellular process; is a regulation of nervous system development
Regulates: regulates myelination
Child terms with annotated genes: negative regulation of myelination (1); positive regulation of myelination (2)
